viral procapsid
Homo sapiens, Harmonizome dataset COMPARTMENTS Text-mining Protein Localization Evidence Scores

A stable empty viral capsid produced during the assembly of viruses. (Gene Ontology, GO_0046729)

Set type: cellular component
Association: protein-cellular component associations from automated text-mining of biomedical literature
Measurement: association by text-mining

Genes (9):
TECRL, DHRS2, GP5, S100A10, ACKR1, GP6, DNAH8, ATP11A, GPR162
